# Human rhinovirus A32 3D

Organism: Homo sapiens
Source: Enrichr library Virus-Host PPI P-HIPSTer 2020
Set type: human proteins that interact, or are predicted to interact, with a virus or viral protein
Resource: http://phipster.org/

Genes (11):
GRB2 CDK2 SUMO2 UBC CUL1 APP CUL3 YWHAZ STAT3 NPM1 TP53
